# Glomerulonephritis

Organism: Homo sapiens
Source: Enrichr library GeDiPNet 2023
Set type: genes associated with a disease
Resource: http://gedipnet.bicnirrh.res.in/

Genes (127):
- ACCS (1-aminocyclopropane-1-carboxylate synthase homolog (inactive))
- ACE (angiotensin I converting enzyme)
- ACOXL (acyl-CoA oxidase like)
- ADM (adrenomedullin)
- AGT (angiotensinogen)
- ALB (albumin)
- APOL1 (apolipoprotein L1)
- AURKB (aurora kinase B)
- C1QA (complement C1q A chain)
- C1QB (complement C1q B chain)
- C2 (complement C2)
- C4A (complement C4A (Chido/Rodgers blood group))
- CARD9 (caspase recruitment domain family member 9)
- CASP10 (caspase 10)
- CCL1 (C-C motif chemokine ligand 1)
- CCL2 (C-C motif chemokine ligand 2)
- CCL3 (C-C motif chemokine ligand 3)
- CCL4 (C-C motif chemokine ligand 4)
- CCL5 (C-C motif chemokine ligand 5)
- CCL7 (C-C motif chemokine ligand 7)
- CD163 (CD163 molecule)
- CD44 (CD44 molecule (IN blood group))
- CD81 (CD81 molecule)
- CFB (complement factor B)
- CFD (complement factor D)
- CFH (complement factor H)
- CFHR1 (complement factor H related 1)
- CFHR3 (complement factor H related 3)
- CFHR5 (complement factor H related 5)
- CFI (complement factor I)
- CLCN5 (Cl-/H+ antiporter 5)
- COL4A3 (collagen type IV alpha 3 chain)
- COQ2 (coenzyme Q2, polyprenyltransferase)
- CORO1C (coronin 1C)
- CXCL8 (C-X-C motif chemokine ligand 8)
- CXCR3 (C-X-C motif chemokine receptor 3)
- DEFA5 (defensin alpha 5)
- DES (desmin)
- DGKE (diacylglycerol kinase epsilon)
- DLST (dihydrolipoamide S-succinyltransferase)
- DNASE2 (deoxyribonuclease 2, lysosomal)
- ELP1 (elongator acetyltransferase complex subunit 1)
- EMP2 (epithelial membrane protein 2)
- ESR1 (estrogen receptor 1)
- FAH (fumarylacetoacetate hydrolase)
- FAS (Fas cell surface death receptor)
- FASLG (Fas ligand)
- FH (fumarate hydratase)
- FOXM1 (forkhead box M1)
- GPR183 (G protein-coupled receptor 183)
- HLA-A (major histocompatibility complex, class I, A)
- HLA-B (major histocompatibility complex, class I, B)
- HLA-DPB2 (major histocompatibility complex, class II, DP beta 2 (pseudogene))
- HLA-DQB1 (major histocompatibility complex, class II, DQ beta 1)
- HLA-DRB1 (major histocompatibility complex, class II, DR beta 1)
- HORMAD2 (HORMA domain containing 2)
- HORMAD2-AS1 (HORMAD2 and MTMR3 antisense RNA 1)
- HPSE (heparanase)
- IFNG (interferon gamma)
- IL10 (interleukin 10)
- IL18 (interleukin 18)
- IL1B (interleukin 1 beta)
- IL2 (interleukin 2)
- IL2RA (interleukin 2 receptor subunit alpha)
- IL6 (interleukin 6)
- ITGAX (integrin subunit alpha X)
- ITGB4 (integrin subunit beta 4)
- JUND (JunD proto-oncogene, AP-1 transcription factor subunit)
- KIF15 (kinesin family member 15)
- KIF1B (kinesin family member 1B)
- LAGE3 (L antigen family member 3)
- LAIR1 (leukocyte associated immunoglobulin like receptor 1)
- LAPTM5 (lysosomal protein transmembrane 5)
- LHFPL2 (LHFPL tetraspan subfamily member 2)
- LMNB2 (lamin B2)
- LMX1B (LIM homeobox transcription factor 1 beta)
- MAGI2 (membrane associated guanylate kinase, WW and PDZ domain containing 2)
- MAN2B1 (mannosidase alpha class 2B member 1)
- MAX (MYC associated transcriptional regulator X)
- MDH2 (malate dehydrogenase 2)
- MERTK (MER proto-oncogene, tyrosine kinase)
- MIR100 (microRNA 100)
- MIR10B (microRNA 10b)
- MPDU1 (mannose-P-dolichol utilization defect 1)
- MS4A6A (membrane spanning 4-domains A6A)
- MTMR3 (myotubularin related protein 3)
- MUC1 (mucin 1, cell surface associated)
- NGF (nerve growth factor)
- NPHS1 (NPHS1 adhesion molecule, nephrin)
- NUP107 (nucleoporin 107)
- OSGEP (O-sialoglycoprotein endopeptidase)
- PGM3 (phosphoglucomutase 3)
- PLAU (plasminogen activator, urokinase)
- PLEC (plectin)
- POMC (proopiomelanocortin)
- PON1 (paraoxonase 1)
- PPARG (peroxisome proliferator activated receptor gamma)
- PRC1 (protein regulator of cytokinesis 1)
- PRKCD (protein kinase C delta)
- PSMB8 (proteasome 20S subunit beta 8)
- RASGRP1 (RAS guanyl releasing protein 1)
- RET (ret proto-oncogene)
- SDHA (succinate dehydrogenase complex flavoprotein subunit A)
- SDHAF2 (succinate dehydrogenase complex assembly factor 2)
- SDHB (succinate dehydrogenase complex iron sulfur subunit B)
- SDHC (succinate dehydrogenase complex subunit C)
- SDHD (succinate dehydrogenase complex subunit D)
- SLC25A11 (solute carrier family 25 member 11)
- SLC43A3 (solute carrier family 43 member 3)
- SOX18 (SRY-box transcription factor 18)
- SPRY2 (sprouty RTK signaling antagonist 2)
- ST6GAL1 (ST6 beta-galactoside alpha-2,6-sialyltransferase 1)
- ST6GALNAC2 (ST6 N-acetylgalactosaminide alpha-2,6-sialyltransferase 2)
- TGFB1 (transforming growth factor beta 1)
- TIMP1 (TIMP metallopeptidase inhibitor 1)
- TMEM127 (transmembrane protein 127)
- TNF (tumor necrosis factor)
- TNFSF12-TNFSF13 (TNFSF12-TNFSF13 readthrough)
- TNFSF13 (TNF superfamily member 13)
- TP53RK (TP53 regulating kinase)
- TPRKB (TP53RK binding protein)
- TSLP (thymic stromal lymphopoietin)
- VAV3 (vav guanine nucleotide exchange factor 3)
- VHL (von Hippel-Lindau tumor suppressor)
- VSIG4 (V-set and immunoglobulin domain containing 4)
- WDR19 (WD repeat domain 19)
- WT1 (WT1 transcription factor)
